Organism: Sus scrofa
Source: Gene Ontology annotations
Aspect: cellular component
Evidence codes: IBA biological aspect of ancestor; IEA electronic annotation

Genes annotated directly (3):
- EXD1 (exonuclease 3'-5' domain containing 1): part of, IBA; IEA
- PIWIL2 (piwi like RNA-mediated gene silencing 2): part of, IEA
- TDRD12 (tudor domain containing 12): part of, IBA

GO term: PET complex
A protein complex that is composed of at least EXD1, TDRD12 and some PIWI protein. The complex is required for MILI slicing-triggered biogenesis and loading of MIWI2 piRNAs.
Identifier: GO:1990923
Parent terms: is a protein-containing complex
